Organism: Xenopus laevis
Source: Alliance of Genome Resources disease annotations
Evidence codes: IEA electronic annotation

Associated genes (3):
- epo.L (erythropoietin L homeolog): implicated via orthology, IEA based on EPO (Hsa)
- epo.S (erythropoietin S homeolog): implicated via orthology, IEA based on EPO (Hsa)
- hmbs.L (hydroxymethylbilane synthase L homeolog): implicated via orthology, IEA based on HMBS (Hsa)

Further genes annotated to more specific terms (17):
- clpx.S (caseinolytic mitochondrial matrix peptidase chaperone subunit X S homeolog)
- alas2.S (5'-aminolevulinate synthase 2 S homeolog)
- fech.L (ferrochelatase L homeolog)
- alad.L (aminolevulinate dehydratase L homeolog)
- uros.S (uroporphyrinogen III synthase S homeolog)
- urod.S (uroporphyrinogen decarboxylase S homeolog)
- cpox.L (coproporphyrinogen oxidase L homeolog)
- uros.L (uroporphyrinogen III synthase L homeolog)
- alad.S (aminolevulinate dehydratase S homeolog)
- gstm1.S (glutathione S-transferase mu 1 S homeolog)
- alas2.L (5'-aminolevulinate synthase 2 L homeolog)
- ppox.L (protoporphyrinogen oxidase L homeolog)
- urod.L (uroporphyrinogen decarboxylase L homeolog)
- cyp1a1.S (cytochrome P450 family 1 subfamily A member 1 S homeolog)
- clpx.L (caseinolytic mitochondrial matrix peptidase chaperone subunit X L homeolog)
- cyp1a1.L (cytochrome P450 family 1 subfamily A member 1 L homeolog)
- fech.S (ferrochelatase S homeolog)

Disease: porphyria
An inherited metabolic disorder that involves certain enzymes in the heme bio-synthetic pathway resulting in the overproduction and accumulation of the porphyrins.
Identifier: DOID:13268
Synonyms: disorder of porphyrin and hem metabolism; disorder of porphyrin metabolism; hematoporphyria; porphyrias; porphyrin disorder; porphyrin disorders
Parent terms: is a inherited metabolic disorder
Child terms with annotated genes: cutaneous porphyria (6); acute porphyria (16); Hepatic Porphyrias (16)
